# female reproductive system disease

Organism: Homo sapiens
Source: Alliance of Genome Resources disease annotations
Further genes annotated only to more specific terms: 958
Evidence codes: IEA electronic annotation

A reproductive system disease that impairs the ability to reproduce and is located in the uterus, vagina, cervix, ovaries or fallopian tubes.

Associated genes (1):
- DEFB119 (defensin beta 119): implicated via orthology, IEA based on Defb19 (Mmu)

Identifier: DOID:229
Synonyms: Female Genital Disease; Female Genital Diseases; Gynecologic Disease; Gynecologic Diseases
Parent terms: is a reproductive system disease; is a Female Urogenital Diseases
Child terms with annotated genes: preterm premature rupture of the membranes (3); vaginal disease (29); prolapse of female genital organ (82); amenorrhea (2); fallopian tube disease (3); vulvar disease (23); endometriosis (203); uterine disease (369); infertility (211); premenstrual tension (1); Adnexal Diseases (430); Sexually Transmitted Diseases (119); Female Genital Neoplasms (467)
